# SSH2

Organism: Homo sapiens
Source: Enrichr library huMAP
Set type: proteins that physically interact with the named protein or belong to its complex
Resource: http://proteincomplexes.org/

Genes (9):
- MYO5B (myosin VB)
- ACTN1 (actinin alpha 1)
- TWF1 (twinfilin actin binding protein 1)
- MYO5C (myosin VC)
- ACTG1 (actin gamma 1)
- CFL2 (cofilin 2)
- SORBS2 (sorbin and SH3 domain containing 2)
- CORO1C (coronin 1C)
- MYO5A (myosin VA)
